Disease: syndactyly type 5
Species: Xenopus tropicalis
Database: Alliance of Genome Resources disease annotations
Description: A syndactyly characterized by postaxial syndactyly of the hands and feet associated with metacarpal and metatarsal fusion typically affecting the 4th and 5th or the 3rd and 4th digits that has material basis in heterozygous mutation in the HOXD13 gene on chromosome 2q31.1.
Identifier: DOID:0111819
Synonyms: SDTY5; syndactyly type V; syndactyly with associated metacarpal and metatarsal fusion; syndactyly with metacarpal and metatarsal fusion
Parent terms: is a autosomal dominant disease; is a syndactyly
Evidence codes: IEA electronic annotation

Associated genes (1):
- hoxd13 (homeobox D13): implicated via orthology, IEA based on HOXD13 (Hsa)
